RNA polymerase I preinitiation complex assembly
Caenorhabditis elegans, Gene Ontology annotations

The formation of a large multiprotein-DNA complex that self-assembles on gene promoter through the sequential recruitment of the general initiation factors that compose the preinitiation complex (PIC) (which includes including UBF, SL1, RRN3 and TBP in human). The PIC engages RNA polymerase I on its DNA template strand and sparks polymerization of the first few RNA nucleotides.

Identifier: GO:0001188
Synonyms: RNA polymerase I transcriptional preinitiation complex assembly
Parent terms: is a transcription preinitiation complex assembly; part of transcription initiation at RNA polymerase I promoter
Aspect: biological process
Evidence codes: IBA biological aspect of ancestor; IEA electronic annotation; ISS sequence or structural similarity

Genes annotated directly (3):
- F23H11.2 (TATA box-binding protein-associated factor RNA polymerase I subunit B): involved in, IEA; ISS
- rpoa-49 (RNA polymerase I associated factor, A49-like protein): involved in, IBA
- Y48E1B.3 (Geranylgeranyl transferase type I subunit beta;Geranylgeranyl transferase type-1 subunit beta;Prenyltransferase alpha-alpha toroid domain-containing protein): involved in, IEA
